# hereditary hypophosphatemic rickets with hypercalciuria

Organism: Xenopus tropicalis
Source: Alliance of Genome Resources disease annotations
Evidence codes: IEA electronic annotation

A rickets that has material basis in increased serum 1,25-dihydroxyvitamin D levels and increased intestinal calcium absorption and is characterized by the presence of hypophosphatemia secondary to renal phosphate wasting, radiographic and/or histologic evidence of rickets, limb deformities, muscle weakness, and bone pain.

Associated genes (1):
- slc34a3 (solute carrier family 34 (type II sodium/phosphate cotransporter), member 3): implicated via orthology, IEA based on SLC34A3 (Hsa)

Identifier: DOID:0050947
Synonyms: AUTOSOMAL RECESSIVE HYPOPHOSPHATEMIC BONE DISEASE; HHRH; hypercalciuric rickets; hypophosphatemic rickets with hypercalciuria; SLC34A3-RELATED CONDITION; SLC34A3-RELATED DISORDERS
Parent terms: is a digenic disease; is a Hypercalciuria; is a Familial Hypophosphatemic Rickets
